RIDA (Homo sapiens): relations recorded in MSigDB transcription factor motif sets

RIDA has its expression controlled by MAFG; MYC; MYCN; NFE2L1.